Cell type: Aerocyte, Lung
Species: Homo sapiens
Database: CellMarker 2.0
Cell Ontology: CL:4028003
Papers: Integrated Single-Cell Atlas of Endothelial Cells of the Human Lung. Circulation 2021 (PMID 34030460)
Tissue: Lung
Condition: normal

Marker genes (2):
- HPGD (15-hydroxyprostaglandin dehydrogenase): experiment (PMID 34030460)
- SOSTDC1 (sclerostin domain containing 1): experiment (PMID 34030460)
